Disease: Lentigo maligna melanoma
Species: Homo sapiens
Database: DisGeNET, all sources
UMLS: C2739810
Class: Neoplastic Process

Score 0.1 to 0.3 (1):
BRAF

Score below 0.1, mostly text-mined (6):
NRAS TP53 CCND1 MC1R MTAP VAMAS6
